Organism: Saccharomyces cerevisiae S288C
Source: Gene Ontology annotations
Aspect: biological process
Evidence codes: IDA direct assay; IMP mutant phenotype; RCA reviewed computational analysis

Genes annotated directly (3):
- ABZ2 (aminodeoxychorismate lyase ABZ2): involved in, IMP PMID:17873082; RCA
- HMT1 (protein-arginine omega-N methyltransferase HMT1): involved in, IMP PMID:31515157
- MIS1 (trifunctional formate-tetrahydrofolate ligase/methenyltetrahydrofolate cyclohydrolase/methylenetetrahydrofolate dehydrogenase MIS1): involved in, IDA PMID:3528153

Genes annotated directly: involved in, RCA (5):
- FOL1 (trifunctional dihydropteroate synthetase/dihydrohydroxymethylpterin pyrophosphokinase/dihydroneopterin aldolase FOL1)
- ABZ1 (4-amino-4-deoxychorismate synthase)
- FOL3 (dihydrofolate synthase)
- DFR1 (dihydrofolate reductase)
- FOL2 (GTP cyclohydrolase I)

GO term: folic acid biosynthetic process
The chemical reactions and pathways resulting in the formation of folic acid, pteroylglutamic acid.
Identifier: GO:0046656
Synonyms: folate biosynthesis; folate biosynthetic process; folic acid anabolism; folic acid biosynthesis; folic acid formation; folic acid synthesis
Parent terms: is a folic acid-containing compound biosynthetic process; is a water-soluble vitamin biosynthetic process; is a dicarboxylic acid biosynthetic process; is a folic acid metabolic process
